rRNA processing
Rattus norvegicus, Reactome, Enrichment Map gene sets

Identifier: 10186629
Note: members projected from human orthologs

Genes (183):
AABR07029195.1, AABR07060610.1, Bms1, Bop1, Bud23, Bysl, C1d, Csnk1d, Csnk1e, Dcaf13, Ddx21, Ddx47, Ddx49, Ddx52, Dhx37, Dis3, Emg1, ENSRNOG00000068086, Eri1, Exosc1, Exosc10, Exosc2, Exosc3, Exosc4, Exosc5,
Exosc6, Exosc7, Exosc8, Exosc9, Fau, Fbl, Fcf1, Ftsj3, Gnl3, Imp4, Isg20l2, Krr1, Las1l, LOC100910714, LOC102551819, LOC120093247, LOC120097744, LOC134480579, Ltv1, Mphosph10, Mphosph6, Mtrex, Nip7, Nob1, Noc4l,
Nol11, Nol6, Nol9, Nop14, Nop56, Nop58, Nucleolin, Pdcd11, Pelp1, Pes1, Pno1, Pwp2, Rcl1, Riok1, Riok2, Riok3, Rpl10, Rpl10a, Rpl10l, Rpl11, Rpl12, Rpl12-ps2, Rpl12l2, Rpl13, Rpl13a,
Rpl14, Rpl15, Rpl17, Rpl18, Rpl18a, Rpl19, Rpl22, Rpl22l1, Rpl23, Rpl23al1, Rpl24, Rpl26, Rpl27, Rpl27a, Rpl27al3, Rpl28, Rpl29, Rpl3, Rpl30, Rpl31, Rpl32, Rpl34, Rpl35, Rpl35al8, Rpl36a,
Rpl36al1, Rpl36l3, Rpl37, Rpl38, Rpl39, Rpl39l1, Rpl3l, Rpl4, Rpl5, Rpl6, Rpl7, Rpl7a, Rpl8, Rpl9, Rpl9l2, Rplp0, Rplp1, Rplp2, Rpp14, Rpp25, Rpp30, Rpp38, Rpp40, Rps10, Rps11,
Rps12l8, Rps13, Rps14, Rps15, Rps15a, Rps16, Rps17, Rps18, Rps19, Rps2, Rps20, Rps21, Rps23, Rps24, Rps25, Rps26, Rps26-ps13, Rps27, Rps27a, Rps27l, Rps28, Rps29, Rps3, Rps3a, Rps4x,
Rps4x-ps13, Rps5, Rps6, Rps7, Rps8, Rps9, Rpsa, Rrp36, Rrp7a, Rrp9, Senp3, Snu13, Tbl3, Tex10, Tsr1, Ubbl1, Utp11, Utp14a, Utp15, Utp18, Utp20, Utp25, Utp3, Utp4, Utp6,
Wdr12, Wdr18, Wdr3, Wdr36, Wdr43, Wdr46, Wdr75, Xrn2
